Organism: Rattus norvegicus
Source: Rat Genome Database Pathway Ontology annotations
Evidence codes: IEA electronic annotation; ISO sequence orthology

Genes annotated directly (1):
- Mgam (maltase-glucoamylase): ISO from SMPDB

Genes annotated directly: IEA from KEGG; ISO from SMPDB (14):
Hk2, Ugdh, Pygl, Mgam2, Pgm1, Si, Gys2, Ugp2, Gbe1, Agl, Gusb, Pgm2l1, Gpi, Gck

Genes annotated directly: IEA from KEGG (29):
Amy1, Amy2a3, Enpp1, Enpp3, G6pc1, Gaa, Ganc, Gba3, Gys1, Hk1, Hk3, Kl, Pygb, Pygm, Treh, Ugt1a1, Ugt1a2, Ugt1a3, Ugt1a5, Ugt1a6a, Ugt1a7c, Ugt1a8, Ugt1a9, Ugt2a1, Ugt2a3,
Ugt2b, Ugt2b1, Ugt2b37, Uxs1

Pathway: starch and sucrose metabolic pathway
Those metabolic reactions involved in the synthesis, utilization and/or degradation of starch and sucrose, as depicted in the KEGG diagram. Starch is a polysaccharide produced by all green plants and is an important carbohydrate in the human diet. Sucrose, or the table sugar is a disaccharide of glucose and fructose that is produced by plants and cyanobacteria.
Identifier: PW:0000151
Parent terms: is a carbohydrate metabolic pathway
